ZNF7 (zinc finger protein 7)
Homo sapiens, ChEA3 tissue library, osteoblast

Content: genes co-expressed with the factor in samples of this tissue

Co-expressed genes (300):
ZNF382, ZNF26, ZNF793, ZNF383, GTF2IRD2, ATXN3, ZBTB25, GABPB2, ZNF766, UBE2Q2P2, ZNF665, NIBAN3, FAM228B, ATP9B, SLC25A45, PCBD2, ZNF891, MYH7B, GOLGA8R, CATSPER2, KLRD1, CCDC122, MYO15A, MYCBPAP, HCAR1,
LY9, TOGARAM2, PTGR2, ZNF471, STRC, RPAP2, ADGRE2, SLFN12L, TMEM45A, WDPCP, ZNF431, ODF2L, ZNF716, MYLK3, NOX5, ZKSCAN3, NOPCHAP1, RP11-169L17.3, NUGGC, OPHN1, IKZF3, C12orf76, C2orf92, HLA-DQA1, CFAP221,
SEC14L6, MYORG, CCDC125, DLEC1, NLRC3, PLIN5, REL, PTPN7, PARP15, NAPB, TERB1, MRPS17P1, OLA1P3, PPP5D1P, ZNF554, ZNF396, RPL21P122, DPY19L2P2, SLC14A2, LRRC74B, GAB2, ZNF774, GALR1, LIN28A, FRK,
SCIMP, UNC80, SRGAP3, PIGL, HNRNPA1P54, PCDHA4, MGAT4C, AL645728.1, NPFFR1, GLIPR1L2, KIAA2012, KIR3DX1, TNFRSF9, MIPOL1, SPN, AGBL1, ALOX12P2, HELB, SLC35E3, MROH7, AL023806.1, IYD, SLC27A5, ZNF506, TPH2,
AKR1B15, SACK1F, RP11-47I22.4, TMEM236, AP005901.1, GRAMD4P3, OPRD1, KPNA5, RDH16, STK33, MCF2L2, FAM135B, RP11-526A4.1, TSPYL2, ZC3H12D, VWA5B1, NPAP1, AC109344.1, GOLGA6L9, ABHD12B, FAM221A, AL049794.1, ZNF713, CATSPERG, KIAA1328,
ALDH8A1, SIDT1, CFAP54, RBFOX3, METTL8, CFAP107, TMEM212, CYP4F8, SLC24A4, EPPIN, TMPRSS4, SSTR2, CCDC30, FER1L5, RP11-307A17.2, ZNF430, ZNF273, RP11-10O17.1, FCAR, RP11-308D16.2, CALB1, IGLV2-8, TMEM182, CFAP251, MACC1,
GADL1, NMNAT1, RP11-153M7.3, C12orf60, RP3-449O17.1, FAM241A, APOL4, KCNJ5, ANKRD62, ATP10B, YWHAQP5, IGHVII-20-3, DUSP28, REDIC1, HTN1, FAM227A, NOS1, HERC2P5, ADGRF1, MPIG6B, ITGAL, GFI1B, CYP3A5, MUC5B, ETFBKMT,
ZIK1P1, ZC3H11D, PLEKHD1, C4BPB, GRM6, SH2D3A, LINC02898, CAPN12, SULT1B1, RGR, CYSLTR1, PRDM7, SLC28A2, SAG, ZNF674, MTO1, ZBTB8B, RP11-719K4.7, SFI1, RP11-124D2.7, SV2B, C2orf81, CTCFL, TRIM41, CRIPTO,
RP11-188P8.3, KMO, IL12RB1, ZFR2, RP11-153I24.5, ADGRD2, RP11-111M22.2, FSIP2, KLHL6, PIGR, LST1, C4orf36, USP49, SIRT5, KIN, PRAM1, HP, LRTOMT, CA5A, MOGAT3, SLC3A1, CAPS2, HAMP, NCMAP, ZNF493,
HMGB1P39, PDE6A, ZNF169, DNAH12, ZNF670-ZNF695, SYT17, HYPK, GRHL2, HERC2P8, ACOXL, CFAP92, IGSF6, RP11-346C16.6, HINFP, CTC-479C5.12, E2F3P2, SCN3B, PRSS27, LRRC57, BNIP3P28, RP5-1000K24.2, ORC4, LYPD5, RP11-287F9.1, CYP1A2,
CRX, RASEF, RPS6KA5, TVP23A, ASB3, CAPS, FAM186A, AC004824.1, AC004824.2, SPINK9, POU2AF1, SLC44A3-AS1, ACKR2, CTC-281F24.3, SPACA6, CYB5R5, A2ML1, RP1-76C18.1, BMS1P17, CFAP74, CCDC198, UPB1, ZNF527, RP11-74M13.4, ATP1A4,
ZNF483, ASTN2, XKR4, FTO, ATAD3C, AC073065.3, BNIP3P37, CFAP97D1, OR7D2, GUSBP3, RP11-536C10.3, TMEM105, ACSM2A, NWD1, LRRC69, LILRA2, RP11-221H10.1, YBX1P7, SVOP, LILRB4, ZNF611, AC090154.1, SLC11A1, LAIR1, IGLV3-19
